CCCUGAG
Rattus norvegicus, miEAA, miRBase Seed family mature

microRNAs (3):
rno-miR-125a-5p, rno-miR-125b-5p, rno-miR-351-5p
